GO term: sodium-dependent organic cation transport
Species: Homo sapiens
Database: Gene Ontology annotations
Description: The directed, sodium-dependent, movement of organic cations into, out of or within a cell, or between cells, by means of some agent such as a transporter or pore.
Identifier: GO:0070715
Parent terms: is a transmembrane transport
Aspect: biological process
Evidence codes: IDA direct assay

Genes annotated directly (1):
- SLC22A5 (solute carrier family 22 member 5): involved in, IDA PMID:15238359; IDA PMID:18005709; IDA PMID:9685390
